Organism: Homo sapiens
Source: Gene Ontology annotations
Aspect: biological process
Evidence codes: IBA biological aspect of ancestor; IDA direct assay; IEA electronic annotation; IMP mutant phenotype; ISS sequence or structural similarity

Genes annotated directly (10):
- ADCK1 (aarF domain containing kinase 1): involved in, IMP PMID:31125351
- BNIP3 (BCL2 interacting protein 3): involved in, IDA PMID:20436456
- HUWE1 (HECT, UBA and WWE domain containing E3 ubiquitin protein ligase 1): involved in, IMP PMID:26214738
- MISO1 (mitochondrial inner membrane subdomain organizer 1): involved in, IMP PMID:41398051
- MTFP1 (mitochondrial fission process 1): involved in, IMP PMID:38851188
- MUL1 (mitochondrial E3 ubiquitin protein ligase 1): involved in, IDA PMID:19407830
- OMA1 (OMA1 zinc metallopeptidase): involved in, IMP PMID:20038677; ISS; IEA
- PRKN (parkin RBR E3 ubiquitin protein ligase): involved in, ISS
- TFRC (transferrin receptor): involved in, IMP PMID:26214738
- VAT1 (vesicle amine transport 1): involved in, IMP PMID:17105775; IBA

GO term: negative regulation of mitochondrial fusion
Any process that decreases the frequency, rate or extent of merging of two or more mitochondria within a cell to form a single compartment.
Identifier: GO:0010637
Parent terms: is a regulation of mitochondrial fusion; is a negative regulation of organelle organization; is a negative regulation of developmental process
Regulates: negatively regulates mitochondrial fusion
